dynein complex
Canis lupus familiaris, Gene Ontology annotations

Any of several large complexes that contain two or three dynein heavy chains and several light chains, and have microtubule motor activity.

Identifier: GO:0030286
Parent terms: is a microtubule associated complex; is a catalytic complex
Child terms with annotated genes: axonemal dynein complex (20); cytoplasmic dynein complex (23)
Aspect: cellular component
Evidence codes: IBA biological aspect of ancestor; IEA electronic annotation

Genes annotated directly: part of, IEA (16):
A0A8I3MC67, A0A8I3MWS8, A0A8I3MY17, A0A8I3NTK6, A0A8I3P0L5, DNAH12, DNAH14, DNAH3, DNAH5, DNAH6, DNAH7, DNAH8, DNAL4, DYNC1H1, DYNLL1, DYNLL2

Genes annotated directly: part of, IEA; IBA (5):
DNAH9, DNAH1, DNAH2, DNAH17, DNAH11

Further genes annotated to more specific terms (26):
A0A8I3PK56, A0A8I3PTW6, DNAAF19, DNAI1, DNAI2, DNAI3, DNAI4, DRC1, DRC2, DYNC1I1, DYNC1I2, DYNC1LI1, DYNC1LI2, DYNC2I1, DYNC2I2, DYNC2LI1, DYNLRB2, DYNLT1, DYNLT2B, DYNLT3, DYNLT4, DYNLT5, LOC119877744, NUDCD3, SNX4,
TPR
